Gene list: PMC4580625-pone.0138726.s006.xlsx-Immune Molecular modules-KIT Mod KIT
Species: Homo sapiens
Database: Enrichr library Rummagene kinases
Study: PMC4580625
Set type: gene sets mined from supplementary tables of open-access papers
Resource: https://rummagene.com/

Genes (102):
ABCA2, ADAMTS1, AKR1C1, AKR1C2, AKR1C3, AKR1C4, ALS2, APMAP, ARVCF, AXIN1, B3GNT7, B4GALT6, BAALC, BMAL1, BOK, CD160, CDHR1, CEP78, CHST2, CLASP1, CLIC3, CLSTN3, CPA3, CTBP2, CYB561D1,
EFHC2, ERBB2, FAM199X, FAM43A, FAT4, GAB3, GATAD2A, GNAL, GNG2, GRIK4, HDC, IL12RB2, IL2RB, IL33R, ISG20L2, ITGAD, JAK1, KCTD10, KIT, KLRC1, KLRC4, KLRD1, LDB2, LGALS9, LGALS9B,
LGALS9C, LPCAT1, LRRC43, MAFF, MATK, MIB2, MLC1, MS4A3, NCAM1, NCR1, NMUR1, NTRK1, NUDT10, NUDT11, PCDH1, PDGFD, PIP4K2C, PLA2G6, PPP1R9A, PTGDR, RAB37, RAMP1, RAP1GAP2, RGS3, RHOBTB3,
SACM1L, SEC24C, SH2D1B, SIRT2, SLC10A3, SLCO4C1, SLFN11, SLFN13, SMURF2, SNTB2, SPON2, SPTB, SPTSSB, STAU2, SYTL3, TANC2, TGFBR1, TIE1, TNFRSF11A, TPST2, TTC38, VANGL1, XCL1, XCL2, YAF2,
YES1, ZMAT4
